# mitochondrial inner membrane peptidase complex

Organism: Xenopus tropicalis
Source: Gene Ontology annotations
Aspect: cellular component
Evidence codes: IBA biological aspect of ancestor; IEA electronic annotation

Protease complex of the mitochondrial inner membrane, consisting of at least two subunits, involved in processing of both nuclear- and mitochondrially-encoded proteins targeted to the intermembrane space.

Genes annotated directly (2):
- immp1l (inner mitochondrial membrane peptidase subunit 1): part of, IBA
- immp2l (inner mitochondrial membrane peptidase subunit 2): part of, IEA; IBA

Identifier: GO:0042720
Synonyms: mitochondrion inner membrane peptidase complex
Parent terms: is a inner mitochondrial membrane protein complex; is a serine-type endopeptidase complex
